# combined oxidative phosphorylation deficiency

Organism: Homo sapiens
Source: Alliance of Genome Resources disease annotations
Evidence codes: IAGP association of genotype and phenotype; IEA electronic annotation

A mitochondrial metabolism disease that is characterized by growth retardation, microcephaly, hypertonia, encephalopathy, cardiomyopathy and liver dysfunction.

Associated genes (5):
- MTO1 (mitochondrial tRNA translation optimization 1): implicated via orthology, IEA based on Mto1 (Mmu)
- MRPL39 (mitochondrial ribosomal protein L39): implicated, IAGP
- TEFM (transcription elongation factor, mitochondrial): implicated, IAGP
- FASTKD2 (FASTK mitochondrial RNA regulator 2): implicated via orthology, IEA based on fastkd2 (Dre)
- MRPL49 (mitochondrial ribosomal protein L49): implicated, IAGP

Further genes annotated to more specific terms (56):
- AARS2 (alanyl-tRNA synthetase 2, mitochondrial)
- AIFM1 (apoptosis inducing factor mitochondria associated 1)
- ATP5F1A (ATP synthase F1 subunit alpha)
- C1QBP (complement C1q binding protein)
- C2orf69 (chromosome 2 open reading frame 69)
- CARS2 (cysteinyl-tRNA synthetase 2, mitochondrial)
- CRLS1 (cardiolipin synthase 1)
- EARS2 (glutamyl-tRNA synthetase 2, mitochondrial)
- ELAC2 (elaC ribonuclease Z 2)
- FARS2 (phenylalanyl-tRNA synthetase 2, mitochondrial)
- GATB (glutamyl-tRNA amidotransferase subunit B)
- GATC (glutamyl-tRNA amidotransferase subunit C)
- GFM1 (G elongation factor mitochondrial 1)
- GFM2 (GTP dependent ribosome recycling factor mitochondrial GFM2)
- GTPBP3 (GTP binding protein 3, mitochondrial)
- LYRM4 (LYR motif containing 4)
- MARS2 (methionyl-tRNA synthetase 2, mitochondrial)
- MICOS13 (mitochondrial contact site and cristae organizing system subunit 13)
- MIEF2 (mitochondrial elongation factor 2)
- MIPEP (mitochondrial intermediate peptidase)
- MRPL12 (mitochondrial ribosomal protein L12)
- MRPL3 (mitochondrial ribosomal protein L3)
- MRPL44 (mitochondrial ribosomal protein L44)
- MRPS14 (mitochondrial ribosomal protein S14)
- MRPS16 (mitochondrial ribosomal protein S16)
- MRPS2 (mitochondrial ribosomal protein S2)
- MRPS22 (mitochondrial ribosomal protein S22)
- MRPS23 (mitochondrial ribosomal protein S23)
- MRPS25 (mitochondrial ribosomal protein S25)
- MRPS28 (mitochondrial ribosomal protein S28)
- MRPS34 (mitochondrial ribosomal protein S34)
- MRPS7 (mitochondrial ribosomal protein S7)
- MTFMT (mitochondrial methionyl-tRNA formyltransferase)
- MTRFR (mitochondrial translation release factor in rescue)
- NARS2 (asparaginyl-tRNA synthetase 2, mitochondrial)
- NFS1 (NFS1 cysteine desulfurase)
- NSUN3 (NOP2/Sun RNA methyltransferase 3)
- PNPT1 (polyribonucleotide nucleotidyltransferase 1)
- POLRMT (RNA polymerase mitochondrial)
- PRORP (protein only RNase P catalytic subunit)
- PTCD3 (pentatricopeptide repeat domain 3)
- QRSL1 (glutaminyl-tRNA amidotransferase subunit QRSL1)
- RMND1 (required for meiotic nuclear division 1 homolog)
- SFXN4 (sideroflexin 4)
- SLC25A26 (solute carrier family 25 member 26)
- TAMM41 (TAM41 mitochondrial translocator assembly and maintenance homolog)
- TARS2 (threonyl-tRNA synthetase 2, mitochondrial)
- TIMM22 (translocase of inner mitochondrial membrane 22)
- TRIT1 (tRNA isopentenyltransferase 1)
- TRMT10C (tRNA methyltransferase 10C, mitochondrial RNase P subunit)
- TRMT5 (tRNA methyltransferase 5)
- TSFM (Ts translation elongation factor, mitochondrial)
- TUFM (Tu translation elongation factor, mitochondrial)
- TXN2 (thioredoxin 2)
- VARS1 (valyl-tRNA synthetase 1)
- VARS2 (valyl-tRNA synthetase 2, mitochondrial)

Identifier: DOID:0060286
Parent terms: is a mitochondrial metabolism disease
Child terms with annotated genes: combined oxidative phosphorylation deficiency 44 (1); combined oxidative phosphorylation deficiency 52 (1); combined oxidative phosphorylation deficiency 53 (1); combined oxidative phosphorylation deficiency 54 (1); combined oxidative phosphorylation deficiency 55 (1); combined oxidative phosphorylation deficiency 56 (1); combined oxidative phosphorylation deficiency 57 (1); combined oxidative phosphorylation deficiency 35 (1); combined oxidative phosphorylation deficiency 21 (1); combined oxidative phosphorylation deficiency 38 (1); combined oxidative phosphorylation deficiency 13 (1); combined oxidative phosphorylation deficiency 25 (1); combined oxidative phosphorylation deficiency 16 (1); combined oxidative phosphorylation deficiency 28 (1); combined oxidative phosphorylation deficiency 30 (1); combined oxidative phosphorylation deficiency 9 (1); combined oxidative phosphorylation deficiency 5 (1); combined oxidative phosphorylation deficiency 1 (1); combined oxidative phosphorylation deficiency 39 (1); combined oxidative phosphorylation deficiency 19 (1); combined oxidative phosphorylation deficiency 14 (1); combined oxidative phosphorylation deficiency 20 (2); combined oxidative phosphorylation deficiency 8 (1); combined oxidative phosphorylation deficiency 10 (1); combined oxidative phosphorylation deficiency 11 (1); combined oxidative phosphorylation deficiency 36 (1); combined oxidative phosphorylation deficiency 2 (1); combined oxidative phosphorylation deficiency 18 (1); combined oxidative phosphorylation deficiency 24 (1); combined oxidative phosphorylation deficiency 3 (1); combined oxidative phosphorylation deficiency 7 (1); combined oxidative phosphorylation deficiency 31 (1); combined oxidative phosphorylation deficiency 27 (1); combined oxidative phosphorylation deficiency 26 (1); combined oxidative phosphorylation deficiency 15 (1); combined oxidative phosphorylation deficiency 32 (1); combined oxidative phosphorylation deficiency 12 (1); combined oxidative phosphorylation deficiency 4 (1); combined oxidative phosphorylation deficiency 33 (1); combined oxidative phosphorylation deficiency 17 (1); combined oxidative phosphorylation deficiency 34 (1); combined oxidative phosphorylation deficiency 22 (1); combined oxidative phosphorylation deficiency 37 (1); combined oxidative phosphorylation deficiency 23 (1); combined oxidative phosphorylation deficiency 29 (1); combined oxidative phosphorylation deficiency 6 (1); combined oxidative phosphorylation deficiency 49 (1); combined oxidative phosphorylation deficiency 50 (1); combined oxidative phosphorylation deficiency 48 (1); combined oxidative phosphorylation deficiency 45 (1); combined oxidative phosphorylation deficiency 47 (1); combined oxidative phosphorylation deficiency 46 (1); combined oxidative phosphorylation deficiency 43 (1); combined oxidative phosphorylation deficiency 40 (1); combined oxidative phosphorylation deficiency 42 (1); combined oxidative phosphorylation deficiency 41 (1); combined oxidative phosphorylation deficiency 51 (1)
